Organism: Bos taurus
Source: Gene Ontology annotations
Aspect: biological process
Evidence codes: IBA biological aspect of ancestor; IEA electronic annotation

Genes annotated directly (2):
- DND1 (DND microRNA-mediated repression inhibitor 1): involved in, IBA; IEA
- ELAVL1 (ELAV like RNA binding protein 1): involved in, IEA

Further genes annotated to more specific terms (8):
- LOC132343864 (elongin-B-like)
- E1BJ20
- STAT3 (signal transducer and activator of transcription 3)
- TENT2 (terminal nucleotidyltransferase 2)
- ELOC (elongin C)
- G3MXN8
- BCDIN3D (BCDIN3 domain containing RNA methyltransferase)
- ZC3H10 (zinc finger CCCH-type containing 10)

GO term: negative regulation of miRNA-mediated gene silencing
A process that decreases the rate, frequency, or extent of gene silencing by a microRNA (miRNA).
Identifier: GO:0060965
Synonyms: negative regulation of gene silencing by microRNA; negative regulation of gene silencing by miRNA
Parent terms: is a regulation of miRNA-mediated gene silencing; is a negative regulation of post-transcriptional gene silencing by regulatory ncRNA
Regulates: negatively regulates miRNA-mediated post-transcriptional gene silencing
Child terms with annotated genes: target-directed miRNA degradation (5); negative regulation of miRNA processing (3)
